Gene set: ALL-PO
Species: Homo sapiens
Database: Harmonizome dataset Sanger Dependency Map Cancer Cell Line Proteomics
Description: cell line derived from B-Lymphoblastic Leukemia Tumour (Cell Model Passports, SIDM00211)
Link: https://cellmodelpassports.sanger.ac.uk/passports/SIDM00211
Set type: cell line
Association: gene-cell line associations by differential expression of genes across cell lines
Measurement: protein expression by mass spectrometry

Higher abundance (100):
- ABHD17B (abhydrolase domain containing 17B, depalmitoylase)
- ADA (adenosine deaminase)
- AIMP2 (aminoacyl tRNA synthetase complex interacting multifunctional protein 2)
- ARHGAP4 (Rho GTPase activating protein 4)
- ARHGEF2 (Rho/Rac guanine nucleotide exchange factor 2)
- BCL11A (BCL11 transcription factor A)
- BID (BH3 interacting domain death agonist)
- CDK5 (cyclin dependent kinase 5)
- CDK6 (cyclin dependent kinase 6)
- CDKN2C (cyclin dependent kinase inhibitor 2C)
- CHD4 (chromodomain helicase DNA binding protein 4)
- DCK (deoxycytidine kinase)
- DDA1 (DET1 and DDB1 associated 1)
- DIAPH1 (diaphanous related formin 1)
- DNMT1 (DNA methyltransferase 1)
- DR1 (down-regulator of transcription 1)
- EIF1AX (eukaryotic translation initiation factor 1A X-linked)
- EIF4EBP1 (eukaryotic translation initiation factor 4E binding protein 1)
- ELF1 (E74 like ETS transcription factor 1)
- ESD (esterase D)
- EWSR1 (EWS RNA binding protein 1)
- F5 (coagulation factor V)
- FKBP5 (FKBP prolyl isomerase 5)
- GALK1 (galactokinase 1)
- HCFC1 (host cell factor C1)
- HMGB1 (high mobility group box 1)
- HMGB2 (high mobility group box 2)
- HP1BP3 (heterochromatin protein 1 binding protein 3)
- HPYR1 (Helicobacter pylori responsive 1)
- IFI16 (interferon gamma inducible protein 16)
- IGF2BP1 (insulin like growth factor 2 mRNA binding protein 1)
- IRF2BP2 (interferon regulatory factor 2 binding protein 2)
- LOC102723922
- LOC105375230 (uncharacterized LOC105375230)
- MBD3 (methyl-CpG binding domain protein 3)
- MCM2 (minichromosome maintenance complex component 2)
- MCM3 (minichromosome maintenance complex component 3)
- MCM4 (minichromosome maintenance complex component 4)
- MCM5 (minichromosome maintenance complex component 5)
- MCM7 (minichromosome maintenance complex component 7)
- MED9 (mediator complex subunit 9)
- MEF2A (myocyte enhancer factor 2A)
- MEF2D (myocyte enhancer factor 2D)
- MGMT (O-6-methylguanine-DNA methyltransferase)
- MPP1 (MAGUK p55 scaffold protein 1)
- MRPS6 (mitochondrial ribosomal protein S6)
- MTA2 (metastasis associated 1 family member 2)
- NUP50 (nucleoporin 50)
- PARP1 (poly(ADP-ribose) polymerase 1)
- PDS5A (PDS5 cohesin associated factor A)
- PFKL (phosphofructokinase, liver type)
- PI4K2A (phosphatidylinositol 4-kinase type 2 alpha)
- PITPNB (phosphatidylinositol transfer protein beta)
- PLIN3 (perilipin 3)
- PM20D2 (peptidase M20 domain containing 2)
- POLA2 (DNA polymerase alpha 2, accessory subunit)
- POLD2 (DNA polymerase delta 2, accessory subunit)
- POSTN (periostin)
- PPM1F (protein phosphatase, Mg2+/Mn2+ dependent 1F)
- PRPH (peripherin)
- PTAR1 (protein prenyltransferase alpha subunit repeat containing 1)
- PUS7 (pseudouridine synthase 7)
- RAB8A (RAB8A, member RAS oncogene family)
- RAC2 (Rac family small GTPase 2)
- RBBP4 (RB binding protein 4, chromatin remodeling factor)
- RBBP7 (RB binding protein 7, chromatin remodeling factor)
- RCC2 (regulator of chromosome condensation 2)
- RIOK2 (RIO kinase 2)
- RNASEH2A (ribonuclease H2 subunit A)
- RP9 (RP9 pre-mRNA splicing factor)
- RPA1 (replication protein A1)
- RPA3 (replication protein A3)
- RPS15 (ribosomal protein S15)
- SACK1H (scaffolding CK1 anchoring protein H)
- SCAF4 (SR-related CTD associated factor 4)
- SCML2 (Scm polycomb group protein like 2)
- SF3A2 (splicing factor 3a subunit 2)
- SLC6A16 (solute carrier family 6 member 16)
- SMARCB1 (SWI/SNF related BAF chromatin remodeling complex subunit B1)
- SMARCD2 (SWI/SNF related BAF chromatin remodeling complex subunit D2)
- STK26 (serine/threonine kinase 26)
- SUZ12 (SUZ12 polycomb repressive complex 2 subunit)
- SYNCRIP (synaptotagmin binding cytoplasmic RNA interacting protein)
- SYNE2 (spectrin repeat containing nuclear envelope protein 2)
- SYNPO (synaptopodin)
- TAGLN3 (transgelin 3)
- TBC1D24 (TBC1 domain family member 24)
- THOP1 (thimet oligopeptidase 1)
- TIPE3 (TNF alpha induced protein 8 like 3)
- TK1 (thymidine kinase 1)
- TOP2B (DNA topoisomerase II beta)
- TP53 (tumor protein p53)
- TUBB8 (tubulin beta 8 class VIII)
- UHRF1 (ubiquitin like with PHD and ring finger domains 1)
- UPF1 (UPF1 RNA helicase and ATPase)
- USP11 (ubiquitin specific peptidase 11)
- VTN (vitronectin)
- ZEB2 (zinc finger E-box binding homeobox 2)
- ZMYM3 (zinc finger MYM-type containing 3)
- ZMYND11 (zinc finger MYND-type containing 11)

Lower abundance (97):
NDUFS6, NUDT9, NDUFC2, QSOX2, RAB29, CCDC175, PCID2, GPATCH1, MGAT1, GDF15, NDUFA2, STAG1, ERN2, CNTN5, WDR27, EMC4, TTC5, NDUFS5, CYP51A1, PRKACB, RANBP10, GGACT, NDUFA13, IRS2, TIMM10,
SLC30A7, TRIM21, MRPS28, CMC2, NDUFB7, SHPK, EML2, SIM2, MRPS26, CASK, MMP14, ATRAID, SVIP, CCDC86, NDUFB5, EARS2, TMEM214, BAIAP2, NDUFB4, VAMP8, ITGA6, COX5B, CAPN7, GPR35, VMA12,
MBOAT7, NDUFS7, SLC25A12, NMNAT1, SRFBP1, NDUFB2, HSPA5, NECAB2, NDUFV2, UGT1A6, MTIF2, LOC105369971, RDH13, ATP6V0D1, NBAS, AGFG2, GOLGA7, PPP2R5C, FAF2, NDUFB8, SFXN1, VTI1B, NDUFA6, MRPL57, NDUFV1,
CNOT12, HMGN5, SEC62, TIMM10B, VAMP3, MYH10, NDUFS8, DLG1, HTRA2, CLTCL1, COX7A2, NDUFA10, HK1, CDCA2, MRPS17, LRRFIP2, NDUFS1, NUP160, KIAA1217, IDUA, DUSP23, CLN5
